Organism: Xenopus tropicalis
Source: Alliance of Genome Resources disease annotations
Evidence codes: IEA electronic annotation

Associated genes (1):
- grid2 (glutamate receptor, ionotropic, delta 2): implicated via orthology, IEA based on GRID2 (Hsa), Grid2 (Mmu)

Disease: autosomal recessive spinocerebellar ataxia 18
An autosomal recessive cerebellar ataxia that is characterized by delayed psychomotor development, severely impaired gait due to cerebellar ataxia, ocular movement abnormalities, and intellectual disability and that has material basis in homozygous mutation in the GRID2 gene on chromosome 4q22.
Identifier: DOID:0080042
Synonyms: SCAR18
Parent terms: is a autosomal recessive cerebellar ataxia
